pretecto-mammillary tract
Danio rerio, ZFIN single-gene phenotypes, by affected structure or process

Identifier: ZFA:0000266
Synonyms: pretecto mammillary tract; pretecto-mamillary tract; pretectomamillary tract
Parent terms: is a diencephalic white matter
Aspect: zebrafish anatomy

Genes whose perturbation gives this phenotype (1):
- kiss2 (kisspeptin 2): (absent) kiss2<tlv10/tlv10> ZDB-PUB-200530-14
